Organism: Homo sapiens
Source: DGIdb

Targets (10):
- CASR (calcium sensing receptor): NCI
- CD86 (CD86 molecule): NCI
- COL1A1 (collagen type I alpha 1 chain): PharmGKB
- CXCL8 (C-X-C motif chemokine ligand 8): NCI
- CYP2C8 (cytochrome P450 family 2 subfamily C member 8): PharmGKB
- FDPS (farnesyl diphosphate synthase): inhibitor; GuideToPharmacology, TEND, TTD, TdgClinicalTrial
- MMP2 (matrix metallopeptidase 2): PharmGKB
- SPP1 (secreted phosphoprotein 1): PharmGKB
- TNFRSF11A (TNF receptor superfamily member 11a): PharmGKB
- TNFRSF11B (TNF receptor superfamily member 11b): PharmGKB

Compound: PAMIDRONATE
